# Bladder-plasmacytoid Dendritic Cell

Organism: Homo sapiens
Source: Enrichr library Tabula Sapiens
Set type: marker genes of a cell type
Resource: https://tabula-sapiens-portal.ds.czbiohub.org/

Genes (100):
- MT-ATP6 (mitochondrially encoded ATP synthase 6)
- FAU (FAU ubiquitin like and ribosomal protein S30 fusion)
- MT-CO2 (mitochondrially encoded cytochrome c oxidase II)
- JUND (JunD proto-oncogene, AP-1 transcription factor subunit)
- H3-3B (H3.3 histone B)
- EIF1 (eukaryotic translation initiation factor 1)
- RPL8 (ribosomal protein L8)
- EEF1A1 (eukaryotic translation elongation factor 1 alpha 1)
- NACA (nascent polypeptide associated complex subunit alpha)
- RPS3 (ribosomal protein S3)
- RPL11 (ribosomal protein L11)
- MT-ND4 (mitochondrially encoded NADH dehydrogenase 4)
- HLA-DRA (major histocompatibility complex, class II, DR alpha)
- RPL18A (ribosomal protein L18a)
- ARL4C (ARF like GTPase 4C)
- RPL14 (ribosomal protein L14)
- PTGDS (prostaglandin D2 synthase)
- RPL19 (ribosomal protein L19)
- RPL27 (ribosomal protein L27)
- VIM (vimentin)
- RPS11 (ribosomal protein S11)
- TPT1 (tumor protein, translationally-controlled 1)
- RPL12 (ribosomal protein L12)
- RPL29 (ribosomal protein L29)
- RPL9 (ribosomal protein L9)
- JCHAIN (joining chain of multimeric IgA and IgM)
- RPLP2 (ribosomal protein lateral stalk subunit P2)
- RPS2 (ribosomal protein S2)
- RPS24 (ribosomal protein S24)
- RPL34 (ribosomal protein L34)
- RPL7A (ribosomal protein L7a)
- CD74 (CD74 molecule)
- HLA-DPA1 (major histocompatibility complex, class II, DP alpha 1)
- RPL28 (ribosomal protein L28)
- B2M (beta-2-microglobulin)
- RPS23 (ribosomal protein S23)
- RPSA (ribosomal protein SA)
- SEC61B (SEC61 translocon subunit beta)
- UBA52 (ubiquitin A-52 residue ribosomal protein fusion product 1)
- RPS15 (ribosomal protein S15)
- SOX4 (SRY-box transcription factor 4)
- FTL (ferritin light chain)
- RPL37A (ribosomal protein L37a)
- HERPUD1 (homocysteine inducible ER protein with ubiquitin like domain 1)
- RPLP1 (ribosomal protein lateral stalk subunit P1)
- RPS8 (ribosomal protein S8)
- RPL30 (ribosomal protein L30)
- MT-CYB (mitochondrially encoded cytochrome b)
- MT-CO1 (mitochondrially encoded cytochrome c oxidase I)
- MT-ND1 (mitochondrially encoded NADH dehydrogenase 1)
- RPL35 (ribosomal protein L35)
- RPL3 (ribosomal protein L3)
- RPS6 (ribosomal protein S6)
- RACK1 (receptor for activated C kinase 1)
- RPLP0 (ribosomal protein lateral stalk subunit P0)
- RPL18 (ribosomal protein L18)
- RPS18 (ribosomal protein S18)
- PPP1R14B (protein phosphatase 1 regulatory inhibitor subunit 14B)
- FTH1 (ferritin heavy chain 1)
- RPS28 (ribosomal protein S28)
- CXCR4 (C-X-C motif chemokine receptor 4)
- RPS21 (ribosomal protein S21)
- RPS9 (ribosomal protein S9)
- RPS14 (ribosomal protein S14)
- RPS5 (ribosomal protein S5)
- RPS15A (ribosomal protein S15a)
- MT-ND2 (mitochondrially encoded NADH dehydrogenase 2)
- RPS29 (ribosomal protein S29)
- RPS4X (ribosomal protein S4 X-linked)
- RPS7 (ribosomal protein S7)
- RPL21 (ribosomal protein L21)
- RPS19 (ribosomal protein S19)
- CREM (cAMP responsive element modulator)
- RPL13A (ribosomal protein L13a)
- RPS27 (ribosomal protein S27)
- GPR183 (G protein-coupled receptor 183)
- RPL32 (ribosomal protein L32)
- TMSB10 (thymosin beta 10)
- TMSB4X (thymosin beta 4 X-linked)
- RPL35A (ribosomal protein L35a)
- RPL6 (ribosomal protein L6)
- RPL5 (ribosomal protein L5)
- RPL37 (ribosomal protein L37)
- RPS27A (ribosomal protein S27a)
- MT-ND3 (mitochondrially encoded NADH dehydrogenase 3)
- RPL23A (ribosomal protein L23a)
- AREG (amphiregulin)
- CYBA (cytochrome b-245 alpha chain)
- EZR (ezrin)
- PTMA (prothymosin alpha)
- RPL41 (ribosomal protein L41)
- RPS3A (ribosomal protein S3A)
- SRGN (serglycin)
- RPL10A (ribosomal protein L10a)
- RPS13 (ribosomal protein S13)
- GZMB (granzyme B)
- RPL15 (ribosomal protein L15)
- RPL39 (ribosomal protein L39)
- MT-CO3 (mitochondrially encoded cytochrome c oxidase III)
- RPS16 (ribosomal protein S16)
